Organism: Sus scrofa
Source: Gene Ontology annotations
Aspect: molecular function
Evidence codes: IBA biological aspect of ancestor; IDA direct assay; IEA electronic annotation; IMP mutant phenotype; ISS sequence or structural similarity

Genes annotated directly (12):
- CASR: enables, ISS; IBA
- ANXA1 (annexin A1): enables, IDA PMID:12595246; IEA
- RYR1 (ryanodine receptor 1): enables, ISS
- S100A6: enables, IEA; IBA; ISS
- AMY2 (amylase, alpha 2B (pancreatic)): enables, ISS
- AMELX (amelogenin X-linked): enables, IMP PMID:21653221
- CALR (calreticulin): enables, IEA; ISS; IBA
- MBL1 (mannose binding lectin 1): enables, ISS
- TNNC1 (troponin C1, slow skeletal and cardiac type): enables, IEA; ISS; IBA
- CLEC3B (C-type lectin domain family 3 member B): enables, ISS; IEA
- TPT1 (tumor protein, translationally-controlled 1): enables, IBA; IEA; ISS
- S100A12: enables, IDA PMID:7961855; IEA; IBA

Genes annotated directly: enables, IEA (461):
A0A286ZWZ6, A0A287ABX1, A0A287AM38, A0A287AWH9, A0A287BAK9, A0A4X1SYQ3, A0A4X1W843, A0A5G2R1G2, A0A8D0STA6, A0A8D0Z2X8, A0A8W4F942, A0A8W4FBJ5, A0A8W4FKN4, A0A8W4FLD2, A0A8W4FN58, ACTN1, ACTN2, ACTN4, ADGRE1, ADGRE3, ADGRE4, ADGRE5, ADGRL3, ADGRL4, ADGRV1,
AGRN, AIF1L, ALOX15B, ANXA10, ANXA11, ANXA13, ANXA2, ANXA4, ANXA5, ANXA6, ANXA7, ANXA8, ANXA9, AOC1, APCS, ASPN, ATP2A2, BAIAP3, BGLAP, BMP1, C1R, C1S, C2CD5, CABP1, CABP2,
CABP4, CABP5, CABP7, CACNA1B, CACNA1E, CALB1, CALM3, CALR3, CALU, CAMKK2, CANT1, CAPN11, CAPN12, CAPN14, CAPN2, CAPN8, CAPN9, CAPNS1, CAPS, CAPS2, CAPSL, CBL, CBLB, CBLC, CCBE1,
CCDC47, CD248, CD320, CD93, CDH1, CDH10, CDH11, CDH12, CDH13, CDH15, CDH16, CDH17, CDH18, CDH19, CDH2, CDH20, CDH22, CDH23, CDH24, CDH3, CDH4, CDH5, CDH6, CDH7, CDH8,
CDH9, CDHR1, CDHR2, CDHR3, CDHR4, CDHR5, CELSR1, CELSR2, CELSR3, CEMIP2, CETN3, CGREF1, CHP1, CLSTN1, CLSTN2, CLSTN3, COLEC11, COMP, COPRS, CPNE1, CRACR2A, CRACR2B, CRB1, CRB2, CRELD1,
CRELD2, CRTAC1, DAG1, DCHS1, DCHS2, DGKA, DGKB, DGKG, DLK1, DLK2, DLL1, DLL3, DLL4, DNAH7, DNER, DOC2B, DRC8, DSG2, DST, DUOX1, DUOX2, DYSF, EDEM1, EDEM2, EDEM3,
EDIL3, EEF2K, EFCAB10, EFCAB11, EFCAB12, EFCAB13, EFCAB14, EFCAB3, EFCAB5, EFCAB7, EFCAB9, EFCC1, EFEMP1, EFEMP2, EFHB, EFHC1, EGF, EGFL6, EGFL7, EGFL8, EGFLAM, EHD1, EHD2, EHD3, EHD4,
ENPP2, ENPP3, EPDR1, EPS15, EPS15L1, EPX, F10, F12, F1SJU0, F2, F7, FAT2, FAT4, FBLN1, FBLN2, FBLN5, FBLN7, FBN1, FBN2, FBN3, FKBP10, FKBP14, FKBP7, FKBP9, FSTL1,
FSTL4, FSTL5, GALNT3, GAS6, GJB2, GLCE, GNPTAB, GPD2, HABP2, HEG1, HMCN1, HMCN2, HPGDS, HRC, HSPG2, I3L8B4, I3LDU6, IDS, IQGAP1, ITGA5, ITGB1, ITGB1BP2, ITSN1, ITSN2, JAG1,
JAG2, KCNIP2, KCNIP4, LALBA, LCP1, LDLR, LETM1, LOC100155738, LOC100514515, LOC100516420, LOC100516957, LOC100518417, LOC100521743, LOC100521779, LOC100522787, LOC100524773, LOC100621701, LOC100624174, LOC100739498, LOC110258087, LOC110259331, LOC110259512, LOC110259515, LOXL2, LPCAT1,
LPCAT2, LPCAT2B, LPL, LPO, LRP1B, LRP4, LRP8, LTBP1, LTBP2, LTBP3, LTBP4, MACF1, MAN1A1, MAN1A2, MAN1B1, MAN1C1, MASP1, MASP2, MATN1, MATN2, MATN3, MATN4, MCC, MCFD2, MEGF6,
MELK, MGP, MICU1, MMP12, MMP13, MMRN1, MYL1, MYL11, MYL12A, MYL12B, MYL2, MYL3, MYL4, MYL6, MYL6B, MYL9, NAALADL1, NCAN, NECAB1, NECAB3, NELL1, NELL2, NID1, NID2, NIN,
NINL, NKD1, NOTCH1, NOTCH2, NOTCH3, NOTCH4, NOX5, NPNT, OIT3, OTOL1, P4HTM, PADI1, PADI2, PADI3, PADI4, PADI6, PAMR1, PCDH1, PCDH10, PCDH11X, PCDH12, PCDH15, PCDH17, PCDH18, PCDH19,
PCDH20, PCDH7, PCDH9, PCDHA3, PCDHB1, PCDHB7, PCDHGA4, PCDHGA6, PCDHGB1, PDCD6, PEF1, PITPNM1, PITPNM2, PKD2, PKD2L2, PLA2G12A, PLA2G12B, PLA2G4A, PLCB1, PLCB2, PLCB3, PLCB4, PLCD1, PLCD4, PLCG1,
PLCH1, PLCH2, PLS1, PLS3, PLSCR1, PLSCR3, PON1, PPEF1, PPEF2, PPP2R3A, PPP2R3B, PPP2R3C, PPP3CB, PPP3R1, PRF1, PRKCSH, PROC, PROS1, PRRG1, PRRG2, PRRG3, PRRG4, PVALEF, PXDN, RAB11FIP3,
RASEF, RASGRP1, RASGRP2, RASGRP3, REPS1, REPS2, RET, RHBDL3, RHOT1, RHOT2, RPTN, RYR2, RYR3, S100A16, SCUBE1, SCUBE3, SELENON, SELL, SELP, SGCA, SGSM2, SLC25A12, SLC25A13, SLC25A23, SLC25A24,
SLC25A25, SLIT1, SLIT2, SLIT3, SMOC1, SMOC2, SNCA, SNED1, SPARCL1, SPATA21, SPOCK2, SPOCK3, SPP1, SPTA1, SPTAN1, STAB1, STAB2, SULF1, SULF2, SUSD1, SVEP1, SYT1, SYT2, SYT5, TBC1D8B,
TBC1D9, TBC1D9B, TCHH, TCHHL1, TENM2, TGM2, TGM3, THBD, THBS1, THBS2, THBS3, THBS4, TLL1, TLL2, TNFAIP6, TNNC2, TPD52, TPO, TRPM2, TRPM4, TTYH2, TTYH3, TUBB4A, UMOD, UMODL1,
UNC13A, UNC13B, UNC13C, USP32, VCAN, VLDLR, VWA2, VWCE, VWDE, WDR49, ZZEF1

Genes annotated directly: enables, IEA; IBA (90):
- A0A5G2REG7
- A0A8W4FL82
- AIF1 (allograft inflammatory factor 1)
- CABS1
- CABYR
- CALB2 (calbindin 2)
- CALML4 (calmodulin like 4)
- CALML5 (calmodulin like 5)
- CANX (calnexin)
- CASQ1 (calsequestrin 1)
- CASQ2 (calsequestrin 2)
- CETN1 (centrin 1)
- CETN2 (centrin 2)
- CETN4 (centrin 4)
- CHP2 (calcineurin like EF-hand protein 2)
- CIB1
- CIB2
- CIB3
- CIB4
- CLGN (calmegin)
- CLXN (calaxin)
- CRNN (cornulin)
- DSC1 (desmocollin 1)
- DSC2 (desmocollin 2)
- DSC3 (desmocollin 3)
- DSG1 (desmoglein 1)
- DSG3 (desmoglein 3)
- DSG4 (desmoglein 4)
- EFHD1 (EF-hand domain family member D1)
- EFHD2 (EF-hand domain family member D2)
- F1SFC7
- FSCB (fibrous sheath CABYR binding protein)
- GCA (grancalcin)
- GUCA1A (guanylate cyclase activator 1A)
- GUCA1B (guanylate cyclase activator 1B)
- HPCAL1 (hippocalcin like 1)
- HPCAL4 (hippocalcin like 4)
- KCNIP1 (potassium voltage-gated channel interacting protein 1)
- KCNIP3 (potassium voltage-gated channel interacting protein 3)
- LOC110258323
- LOC110260465 (protein S100-A7-like)
- MICU2
- MICU3
- MYL10 (myosin light chain 10)
- MYL5 (myosin light chain 5)
- MYL7 (myosin light chain 7)
- NCALD (neurocalcin delta)
- NCS1
- NUCB1 (nucleobindin 1)
- NUCB2 (nucleobindin 2)
- OC90 (otoconin 90)
- OCM (oncomodulin)
- P04416
- PKD2L1 (polycystin 2 like 1, transient receptor potential cation channel)
- PLA2G10
- PLA2G1B (phospholipase A2 group IB)
- PLA2G2A (phospholipase A2 group IIA)
- PLA2G2C (phospholipase A2 group IIC)
- PLA2G2D (phospholipase A2 group IID)
- PLA2G2E (phospholipase A2 group IIE)
- PLA2G2F (phospholipase A2 group IIF)
- PLA2G4B (phospholipase A2 group IVB)
- PLA2G4D (phospholipase A2 group IVD)
- PLA2G4E (phospholipase A2 group IVE)
- PLA2G4F (phospholipase A2 group IVF)
- PLA2G5 (phospholipase A2 group V)
- PVALB (parvalbumin)
- RCN1 (reticulocalbin 1)
- RCN2 (reticulocalbin 2)
- RCN3 (reticulocalbin 3)
- RCVRN (recoverin)
- S100A1
- S100A11
- S100A2
- S100A3
- S100A4
- S100A5
- S100A7
- S100A8
- S100A9
- S100B
- S100G
- S100Z
- SCGN
- SDF4 (stromal cell derived factor 4)
- SPARC (secreted protein acidic and cysteine rich)
- SPOCK1 (SPARC (osteonectin), cwcv and kazal like domains proteoglycan 1)
- SRI (sorcin)
- TESC (tescalcin)
- VSNL1 (visinin like 1)

Genes annotated directly: enables, IBA; IEA (8):
- DHH (desert hedgehog signaling molecule)
- IHH (Indian hedgehog signaling molecule)
- ITPR3 (inositol 1,4,5-trisphosphate receptor type 3)
- MATCAP2 (microtubule associated tyrosine carboxypeptidase 2)
- MCTP2 (multiple C2 and transmembrane domain containing 2)
- PCP4 (Purkinje cell protein 4)
- SHH (sonic hedgehog signaling molecule)
- STIM2 (stromal interaction molecule 2)

Genes annotated directly: enables, IBA (14):
- FSTL3 (follistatin like 3)
- ESYT3 (extended synaptotagmin 3)
- ESYT2 (extended synaptotagmin 2)
- OTOF (otoferlin)
- A0A287AMB0
- S100A10
- MCTP1 (multiple C2 and transmembrane domain containing 1)
- ESYT1 (extended synaptotagmin 1)
- ITPR1 (inositol 1,4,5-trisphosphate receptor type 1)
- STIM1 (stromal interaction molecule 1)
- A0A287AK40
- A0A5G2R3N8
- SNTN (sentan, cilia apical structure protein)
- S100A14

Genes annotated directly: enables, IEA; ISS (7):
- CAPN1 (calpain 1)
- CAPN3 (calpain 3)
- F9 (coagulation factor IX)
- HPCA (hippocalcin)
- LRP2 (LDL receptor related protein 2)
- RGN (regucalcin)
- VIL1 (villin 1)

GO term: calcium ion binding
Binding to a calcium ion (Ca2+).
Identifier: GO:0005509
Parent terms: is a metal ion binding
Child terms with annotated genes: calcium ion binding involved in regulation of presynaptic cytosolic calcium ion concentration (1)
